Cell type: Smooth muscle cell, Skeletal muscle
Species: Mus musculus
Database: CellMarker 2.0
Cell Ontology: CL:0000192
Papers: Single-nucleus RNA-seq identifies transcriptional heterogeneity in multinucleated skeletal myofibers. Nature communications 2020 (PMID 33311464)
Tissue: Skeletal muscle
Condition: normal

Marker genes (1):
- Myh11 (myosin, heavy polypeptide 11, smooth muscle): experiment (PMID 33311464)
